Set: BL4839 (WDHD1)
Species: Homo sapiens
Database: Harmonizome dataset NURSA Protein Complexes
Set type: protein complex
Association: protein-protein complex associations by identification of protein in complex recovered using IP-MS
Measurement: protein complex by immuno-precipitation followed by mass spectrometry

Genes (217):
ACTB, ACTC1, ACTL6A, ALYREF, ANXA1, ANXA2, API5, ARID2, ASH2L, BCL7C, C4B, CALCOCO1, CCT3, CCT4, CCT6A, CCT7, CCT8, CDC5L, CDK9, CHMP2A, COPZ1, DCD, DDB1, DDX17, DDX19A,
DDX21, DDX39A, DDX3Y, DDX5, DDX52, DDX55, DHX15, DIDO1, DKC1, DLAT, DMAP1, DNM2, DSP, DYNC1H1, EEF1A1, EEF1B2P3, EEF1D, EEF1G, EFHB, EIF4A2, ELF4, ELOA, ELOC, ENO1, ENO3,
EXOSC10, EXOSC3, EXOSC4, EXOSC6, EXOSC8, FEN1, FIP1L1, FLNA, FREM2, GAPDH, GNL3L, GTF3C3, GTF3C4, GTSE1, H2AC8, H2BC10, H4C16, HDAC1, HDAC2, HNRNPA1, HNRNPA2B1, HNRNPAB, HNRNPC, HNRNPF, HNRNPH1,
HNRNPH2, HNRNPH3, HNRNPK, HNRNPLL, HNRNPM, HNRNPR, HNRNPU, HRNR, HSP90AA1, HSP90AB1, HSP90B1, HSPA1B, HSPA1L, HSPA5, HSPA6, HSPA8, HSPB1, HSPD1, IGFBP3, ILF2, ILF3, KARS1, KIF15, KIF23, KIFC1,
KPNA1, KPNA2, KPNA6, KPNB1, LDHA, LMNA, MAD1L1, MAGED2, MATR3, MCM3, MCM7, MDC1, MKI67, MPP3, MTA2, MTCL1, NDRG1, NFATC2IP, NHP2, NOLC1, NONO, NOP56, NPM1, NUMA1, NUP54,
P4HB, PABPC1, PCBP1, PCBP2, PCMT1, PCNA, PFKP, PGK1, PLOD3, PLRG1, PNO1, POLDIP3, POLR1G, PRKDC, PRPF19, PRPF4, PTBP1, PUF60, QKI, RAB1A, RACGAP1, RANBP2, RANGAP1, RAVER1, RB1CC1,
RBM39, RBMXL1, RFC2, RFC3, RFC4, RFC5, RIF1, RPL10A, RPL11, RPL12, RPL17P39, RPL21, RPL22, RPL3, RPL7A, RPL9, RPLP0, RPLP1, RPLP2, RPS14, RPS27A, RPS3, RPS4X, RPS6KB2, RRM2,
RUVBL2, S100A9, SEPTIN2, SEPTIN9, SMARCB1, SMARCE1, SNRNP200, SNRPA, SNRPB2, SNRPD2, SP1, SYDE1, SYNCRIP, TAF10, TAF9, TARDBP, TBL1XR1, TBL3, TCOF1, TERF2IP, TKT, TOP1, TOP2A, TOP2B, TP53BP1,
TPR, TPX2, TRIP13, TUBA1B, TUBA3E, TUBAL3, TUBB, TUBB3, U2AF1, U2AF2, UGP2, VIM, WDHD1, WDR36, WDR82, XRCC6, YWHAG
